Organism: Homo sapiens
Source: Enrichr library Cancer Cell Line Encyclopedia
Set type: genes highly expressed in a cancer cell line relative to other lines
Resource: https://portals.broadinstitute.org/ccle/home

Genes (316):
SEPTIN1 ACAP1 ACTG2 ADA ADAMTS17 ADGRF3 ADH5 AFF2 AGTR2 ANGPTL7 ANKMY1 ANKZF1 APBB1 APBB1IP APLNR ASPRV1 ATF5 ATP6AP1L ATXN2L BBOX1 BCL11B BEST3 C17orf67 C21orf58 CAMK4
CASC15 CCND3 CCR7 CD1A CD1B CD1C CD1D CD1E CD2 CD244 CD247 CD28 CD300A CD3D CD3E CD3G CD4 CD48 CD5 CD52 CD6 CD7 CD72 CD8A CD8B
CDKN2D CHI3L2 CHRNA2 CHRNA3 CHRNA6 CIAO2B CKM CLK3 CMTM2 CNOT1 CNOT6L CNTROB COL10A1 CPA6 CPXM1 CR1 CR2 CSMD1 CX3CR1 CXorf65 DGCR8 DICER1-AS1 DLX2 DNTT DOCK1
DRP2 DTX1 EMID1 EPHB6 EXOC4 FAM120AOS FBRS FBXW4P1 FGR FLJ38379 FOXD2-AS1 FYB1 GAL3ST4 GCSAM GFI1 GPANK1 GPR174 GPR34 GRAP2 GTF3C5 H2BC13 H2BC8 H3C1 H3C11 H3C2
H3C7 H4C1 H4C13 H4C2 H4C4 H4C6 HCFC1 HCG27 HECW1-IT1 IGKC IGLL1 IKZF3 IL4 ING1 ITK ITM2A JAML KANK4 KDM3A KDM4B LAX1 LCK LDLRAD4 LEF1 LHFPL1
LIMS2 LINC00526 LINC00528 LINC01550 LINC03040 LIPC LOC100128191 LOC100129716 LOC100130503 LOC100131655 LOC100190939 LOC100505518 LOC100505683 LOC100506379 LOC100506433 LOC100506642 LOC100506776 LOC100507106 LOC100507111 LOC100507278 LOC100507283 LOC100507322 LOC100507600 LOC100630918 LOC149086
LOC257358 LOC283693 LOC283887 LOC284551 LOC390940 LOC400027 LOC400680 LOC401463 LOC51145 LOC641518 LOC643201 LOC646576 LOC728537 LOC728606 LOC729970 LOC730236 LOC79015 LRGUK LRTM3 LTB MAL MATN4 MGC13053 MGC16142 MIR210HG
MVB12B MYL11 MYL5 MYO18B MYO7B MYOM2 NCR2 NCR3 NOTCH1 NPPC NRF1 NUDT9P1 OBSCN OGN P2RX1 PAFAH2 PCBP3 PCDH9 PDCD1 PDE6B PDP2 PHKG2 PITPNM2 PLCL1 PLEK
PLEKHG1 PMFBP1 POLG POLM POMC PON1 PPP2R3B PRKCH PRR14 PSD2 PSD4 PSME3IP1 PTCRA PVRIG RAB37 RAG1 RAG2 RBM33 RBMX2 RBMXL2 RELB RHOXF1 RNF40 RORB RRN3P3
RSBN1 RTP5 SASH3 SBF1 SEC61A2 SEMA7A SERGEF SH2D1A SH2D3C SH3TC1 SIAH2 SIRT4 SIT1 SLA SLAMF1 SLC29A1 SLIT1 SMIM24 SMPD3 SNTG2 SNX30 SPEN-AS1 SPNS3 SRCAP SRD5A2
STIM1 STK11IP STMN1 SUSD4 SYN1 TAS2R41 TCAM1P TCF7 TDRD9 TFDP2 THEMIS TLR5 TLX3 TMEM31 TNFRSF4 TNFSF8 TNN TNRC6C TRAC TRAF3IP3 TRAT1 TRAV12-3 TRAV13-2 TRAV16 TRAV17
TRAV5 TRAV8-6 TRBC2 TRBV7-3 TRBV7-8 TSHR TSPYL3 TTC28-AS1 UBASH3A UMODL1 USP44 UTY VIPR2 WHRN XK XPNPEP2 YPEL1 ZAP70 ZKSCAN2 ZNF101 ZNF135 ZNF154 ZNF22-AS1 ZNF318 ZNF418
ZNF444 ZNF461 ZNF48 ZNF496 ZNF548 ZNF563 ZNF668 ZNF688 ZNF689 ZNF747 ZNF764 ZNF768 ZNF853 ZP1 ZSCAN25 ZSCAN4

Gene list: HPBALL HAEMATOPOIETIC AND LYMPHOID TISSUE
